# GO0006983 er overload response

Organism: Mus musculus
Source: miEAA, miRWalk GO mature

microRNAs (2):
- mmu-let-7b-5p
- mmu-miR-297a-5p
